Organism: Homo sapiens
Source: Alliance of Genome Resources disease annotations
Evidence codes: IAGP association of genotype and phenotype

Associated genes (1):
- WDR19 (WD repeat domain 19): implicated, IAGP

Disease: asphyxiating thoracic dystrophy 5
An asphyxiating thoracic dystrophy that has material basis in homozygous mutation in the WDR19 gene on chromosome 4p14.
Identifier: DOID:0110089
Synonyms: ATD5; short-rib thoracic dysplasia 5 with or without polydactyly; SRTD5
Parent terms: is a asphyxiating thoracic dystrophy; is a autosomal recessive disease; is a respiratory failure
